GO term: negative regulation of calcium ion-dependent exocytosis
Species: Homo sapiens
Database: Gene Ontology annotations
Description: Any process that stops, prevents, or reduces the frequency, rate or extent of calcium ion-dependent exocytosis.
Identifier: GO:0045955
Synonyms: down regulation of calcium ion-dependent exocytosis; down-regulation of calcium ion-dependent exocytosis; downregulation of calcium ion-dependent exocytosis
Parent terms: is a regulation of calcium ion-dependent exocytosis; is a negative regulation of regulated secretory pathway
Regulates: negatively regulates calcium-ion regulated exocytosis
Child terms with annotated genes: negative regulation of calcium ion-dependent exocytosis of neurotransmitter (1)
Aspect: biological process
Evidence codes: IBA biological aspect of ancestor; IC inferred by curator; IEA electronic annotation; IMP mutant phenotype; ISS sequence or structural similarity; NAS non-traceable author statement

Genes annotated directly (6):
- ADRA2A (adrenoceptor alpha 2A): involved in, IC PMID:10952463; IEA
- CBARP (CACN subunit beta associated regulatory protein): involved in, ISS; IBA; IEA
- GNAI2 (G protein subunit alpha i2): involved in, IEA
- REST (RE1 silencing transcription factor): involved in, ISS
- STXBP3 (syntaxin binding protein 3): involved in, IMP PMID:12649283
- SYT4 (synaptotagmin 4): involved in, NAS PMID:21153436

Further genes annotated to more specific terms (1):
- CDK5 (cyclin dependent kinase 5)
